Relations of Homo sapiens JTB in curated interaction databases, through Pathway Commons

JTB interacts with AAAS (BioGRID) [PMID 33961781]; APEX1 (BioGRID) [PMID 28986522]; APP (BioGRID) [PMID 21832049]; ATP12A (BioGRID) [PMID 33961781]; ATRIP (BioGRID) [PMID 33961781]; AURKA (IntAct) [PMID 21225229]; BIRC5 (IntAct) [PMID 21225229]; BRAF (BioGRID) [PMID 33961781]; BTRC (BIND) [PMID 15070733, 15735746]; CHRND (BIND) [PMID 15070733, 15735746]; CIP2A (BioGRID) [PMID 33961781]; CUX1 (BioGRID) [PMID 33961781]; DCUN1D5 (BioGRID) [PMID 33961781]; DEAF1 (HPRD) [PMID 16169070]; DHRS4 (BIND) [PMID 15070733, 15469821]; DNM1L (BioGRID) [PMID 33961781]; ELOC (IntAct/BioGRID) [PMID 21988832]; FBXL2 (BIND) [PMID 10531037]; FBXL4 (BIND) [PMID 10531037]; FBXL5 (BIND) [PMID 10531037]; FBXL7 (BIND) [PMID 15070733]; FBXO3 (BIND) [PMID 10531037]; FBXO41 (BIND) [PMID 15070733]; FBXO7 (BIND) [PMID 10531037, 16096642]; FBXW11 (BIND) [PMID 15070733].
JTB interacts with FBXW2 (BIND) [PMID 10531037, 15070733]; FBXW5 (BIND) [PMID 15070733]; FBXW7 (BIND) [PMID 15070733]; FBXW8 (BIND) [PMID 15070733]; GPR107 (BioGRID) [PMID 35271311]; HNF4A (BIND) [PMID 14988562]; INTS1 (BioGRID) [PMID 33961781]; INTS12 (BioGRID) [PMID 33961781]; KDM2A (BIND) [PMID 15070733]; KIAA1549 (BioGRID) [PMID 33961781]; LIG3 (HPRD) [PMID 12897160]; LOX (BioGRID) [PMID 31536960]; MIPEP (BioGRID) [PMID 33961781]; NDC1 (BioGRID) [PMID 33961781]; PIGA (BioGRID) [PMID 33961781]; PIGQ (BioGRID) [PMID 33961781]; RDH13 (BioGRID) [PMID 33961781]; SACM1L (BioGRID) [PMID 33961781]; SKP2 (BIND) [PMID 15070733, 15469821]; STEAP3 (BioGRID) [PMID 33961781]; TMED10 (BioGRID) [PMID 35271311]; TMEM120A (BioGRID) [PMID 33961781]; TMEM120B (BioGRID) [PMID 33961781]; TTC28 (BioGRID) [PMID 33961781]; UBE2S (IntAct) [PMID 19549727].
JTB interacts with USP30 (BioGRID) [PMID 33961781]; UTP20 (BioGRID) [PMID 33961781]; VAPA (BioGRID) [PMID 33961781]; XPO4 (BioGRID) [PMID 33961781]; ZC3HC1 (BIND) [PMID 16009132]; ZXDC (IntAct/BioGRID) [PMID 21900206].